Organism: Homo sapiens
Source: miEAA, NPInter precursor

microRNAs (4):
hsa-mir-181d, hsa-mir-181c, hsa-mir-196a-2, hsa-mir-320a

microRNA set: GCNT2
